# craniofacial dysmorphism, skeletal anomalies, and impaired intellectual development syndrome 2

Organism: Xenopus laevis
Source: Alliance of Genome Resources disease annotations
Evidence codes: IEA electronic annotation

A craniofacial dysmorphism, skeletal anomalies, and mental retardation syndrome that is characterized by flat face, low-set ears, and cleft lip and palate, as well as costovertebral anomalies including bifid and fused ribs, vertebral segmentation defects, and scoliosis. Intellectual delay can be severe, with absent speech and that has material basis in homozygous mutation in the RAB5IF gene on chromosome 20q11.

Associated genes (2):
- rab5if.L (RAB5 interacting factor L homeolog): implicated via orthology, IEA based on RAB5IF (Hsa)
- rab5if.S (RAB5 interacting factor S homeolog): implicated via orthology, IEA based on RAB5IF (Hsa)

Identifier: DOID:0081125
Synonyms: CFSMR2
Parent terms: is a craniofacial dysmorphism, skeletal anomalies, and mental retardation syndrome
